GO term: negative regulation of autophagosome maturation
Species: Danio rerio
Database: Gene Ontology annotations
Description: Any process that stops, prevents or reduces the frequency, rate or extent of autophagosome maturation.
Identifier: GO:1901097
Synonyms: down regulation of autophagic vacuole fusion; down regulation of autophagic vacuole maturation; down regulation of autophagosome maturation; down-regulation of autophagic vacuole fusion; down-regulation of autophagic vacuole maturation; down-regulation of autophagosome maturation
Parent terms: is a negative regulation of macroautophagy; is a negative regulation of protein-containing complex disassembly; is a regulation of autophagosome maturation
Regulates: negatively regulates autophagosome maturation
Aspect: biological process
Evidence codes: IBA biological aspect of ancestor; ISS sequence or structural similarity

Genes annotated directly (4):
- phf23a (PHD finger protein 23a): involved in, ISS; IBA
- tmem39a (transmembrane protein 39A): involved in, ISS; IBA
- rubcn (rubicon autophagy regulator): involved in, IBA
- phf23b (PHD finger protein 23b): involved in, ISS; IBA
